# HP

Organism: Homo sapiens
Source: miEAA, NPInter mature

microRNAs (22):
hsa-miR-1180-3p, hsa-miR-1236-3p, hsa-miR-124-3p, hsa-miR-1247-5p, hsa-miR-125a-3p, hsa-miR-204-5p, hsa-miR-211-5p, hsa-miR-3158-3p, hsa-miR-3194-5p, hsa-miR-320a-3p, hsa-miR-320b, hsa-miR-320c, hsa-miR-320d, hsa-miR-329-3p, hsa-miR-362-3p, hsa-miR-483-3p, hsa-miR-497-3p, hsa-miR-512-3p, hsa-miR-762, hsa-miR-877-3p, hsa-miR-99a-3p, hsa-miR-99b-3p
